Gene list: DDX4
Species: Homo sapiens
Database: Harmonizome dataset Pathway Commons Protein-Protein Interactions
Description: DEAD (Asp-Glu-Ala-Asp) box polypeptide 4. DEAD box proteins, characterized by the conserved motif Asp-Glu-Ala-Asp (DEAD), are putative RNA helicases. They are implicated in a number of cellular processes involving alteration of RNA secondary structure such as translation initiation, nuclear and mitochondrial splicing, and ribosome and spliceosome assembly. Based on their distribution patterns, some members of this family are believed to be involved in embryogenesis, spermatogenesis, and cellular growth and division. This gene encodes a DEAD box protein, which is a homolog of VASA proteins in Drosophila and several other species. The gene is specifically expressed in the germ cell lineage in both sexes and functions in germ cell development. Multiple transcript variants encoding different isoforms have been found for this gene. [provided by RefSeq, Oct 2009] (NCBI Entrez Gene Database, 54514)
Link: http://www.ncbi.nlm.nih.gov/gene/54514
Set type: interacting protein
Association: protein-protein associations from low-throughput or high-throughput protein-protein interaction data
Measurement: association by data aggregation

Genes (91):
ACLY, AHCY, AIFM1, C10orf90, CAND1, CCT3, CCT4, CCT5, CLPX, COPB1, CUL3, CYB5R4, DARS2, DCUN1D1, DDX17, DDX39B, DDX3X, DDX3Y, DDX5, DNAJA1, DNAJA2, DNAJA3, DNAJB11, EEF1A1, EEF1A1P5,
EEF1A2, FASN, FUS, GTF2I, HAX1, HBD, HNRNPF, HNRNPH1, HNRNPH2, HNRNPUL1, HSP90AA1, HSP90AB1, HSP90B1, HSPA4, HSPD1, KIF5B, MACC1, MAN1B1, MATR3, MCM2, MYH9, OCIAD2, PCMT1, PIWIL2, POLR2A,
POLR2B, PRDX1, PRDX2, PRDX4, PSIP1, PSMD12, PSPC1, RANBP9, ROCK2, RPSA, RUVBL1, RUVBL2, SARNP, SEC24C, SEC31A, SERPINA12, SFPQ, SMAD3, SNRPA, SPAG17, SPATA7, SPSB1, SPSB2, SPSB4, SRC,
TCP1, TFG, TIMM50, TRIM28, TSLIG3B, TUBA1A, TUBA1C, TUBB, TUBB2A, TUBB4B, TUBB6, UBC, USP9X, VCP, VPS54, YWHAE
